Organism: Candida dubliniensis CD36
Source: Gene Ontology annotations
Aspect: cellular component
Evidence codes: IEA electronic annotation

Genes annotated directly (2):
- CMD1 (calmodulin): part of, IEA
- MYO5: part of, IEA

GO term: myosin I complex
A myosin complex containing a class I myosin heavy chain and associated light chains; myosin I heavy chains are single-headed, possess tails of various lengths, and do not self-associate into bipolar filaments; myosin I complexes are involved in diverse processes related to membrane traffic and cell movement.
Identifier: GO:0045160
Parent terms: is a unconventional myosin complex
